Organism: Homo sapiens
Source: DisGeNET, all sources
Class: Disease or Syndrome

Score below 0.1, mostly text-mined (10):
APOL1 ACTN4 MYH9 PPARG TAGLN TERT TNFRSF1B PPARGC1A PDSS2 WDR73

Disease: Collapsing glomerulopathy
UMLS: C2749515
